Tyrosinemia Type 2 (or Richner-Hanhart Syndrome)
Homo sapiens, SMPDB, Enrichment Map gene sets

Identifier: SMP0000369

Genes (11):
- FAH (fumarylacetoacetate hydrolase)
- FARSA (phenylalanyl-tRNA synthetase subunit alpha)
- FARSB (phenylalanyl-tRNA synthetase subunit beta)
- GOT1 (glutamic-oxaloacetic transaminase 1)
- GSTZ1 (glutathione S-transferase zeta 1)
- HGD (homogentisate 1,2-dioxygenase)
- HPD (4-hydroxyphenylpyruvate dioxygenase)
- IL4I1 (interleukin 4 induced 1)
- PAH (phenylalanine hydroxylase)
- TAT (tyrosine aminotransferase)
- YARS1 (tyrosyl-tRNA synthetase 1)
